Relations of Homo sapiens ZBTB4 in curated interaction databases, through Pathway Commons

ZBTB4 interacts with ANXA2 (BioGRID) [PMID 21963895]; ATRX (BioGRID) [PMID 34780483]; BANP (IntAct/BioGRID) [PMID 32296183]; CALCOCO2 (IntAct/BioGRID) [PMID 32296183]; CBFA2T3 (BioGRID) [PMID 23251453]; CCDC57 (IntAct/BioGRID) [PMID 32296183]; CEP70 (IntAct/BioGRID) [PMID 32296183]; CEP76 (IntAct/BioGRID) [PMID 32296183]; CYSRT1 (IntAct/BioGRID) [PMID 32296183]; DDA1 (BioGRID) [PMID 37689310]; GOLGA2 (IntAct/BioGRID) [PMID 32296183]; HIPK2 (BioGRID) [PMID 19448668]; HOMER3 (IntAct/BioGRID) [PMID 32296183]; KLHL12 (IntAct/BioGRID) [PMID 32296183]; PDE4DIP (IntAct/BioGRID) [PMID 32296183]; PIBF1 (BioGRID) [PMID 32296183]; POU6F2 (IntAct/BioGRID) [PMID 32296183]; PRDM5 (IntAct/BioGRID) [PMID 28514442, 33961781]; S100B (BioGRID) [PMID 33961781]; SIN3A (BioGRID) [PMID 18451802]; SIN3B (BioGRID) [PMID 18451802]; SLX9 (BioGRID) [PMID 34780483]; SNRNP40 (BioGRID) [PMID 37689310]; SPATC1L (IntAct) [PMID 35914814]; TLE3 (BioGRID) [PMID 37689310].
ZBTB4 interacts with TOP3B (BioGRID) [PMID 35748872]; TP53BP2 (BioGRID) [PMID 32296183]; TP63 (IntAct/BioGRID) [PMID 20085233]; TRIM23 (IntAct/BioGRID) [PMID 32296183]; ZBTB17 (BioGRID) [PMID 18451802]; ZBTB7A (BioGRID) [PMID 26446488].